# Recurrent Childhood Glioblastoma

Organism: Homo sapiens
Source: Harmonizome dataset DisGeNET Gene-Disease Associations
Set type: disease
Association: gene-disease associations curated from genetic association studies
Measurement: genetic association by data aggregation from genome-wide association and other genetic association studies

Genes (49):
AKT1, ANGPT2, AXL, AZIN2, CCNO, CD274, CDK4, CEACAM5, DSC3, DYNC2H1, EGFR, ERBB2, FLT3, FOLH1, GADL1, HGF, HMGA1, IDH1, IL13, IL2, IL4, IL6, KDR, MDM2, MET,
MGMT, MIB1, MKI67, MLH1, MMP2, MRC1, MSH2, MSH6, MTOR, NDRG2, NDRG4, PDCD1, PIK3CA, PIK3CB, PIK3CD, PIK3CG, PTEN, SCARA3, SPOCK1, TCHP, TFG, TNFRSF1A, VEGFA, WT1

Link: https://www.disgenet.org/browser/0/1/0/C3897752
